Organism: Homo sapiens
Source: TFLink, small- and large-scale evidence (part 1 of 3)

Targets (7955):
SLAIN1, MLNR, TCF12, SLC25A22, PSCA, GRIK4, MRGBP, ABCA5, RIMS4, PLEKHA7, MDGA2, DOCK4, APBB1IP, HPSE2, COL2A1, WDR37, ACP5, SPTSSB, DYRK3, RAET1L, SMC1B, ARHGEF38, CXCL12, PRR5L, DENND5B,
KCTD8, GRIK2, SS18L2, IL17B, LIMCH1, KITLG, BRDT, TAF15, KLF2, DOK1, LMTK3, ENGASE, ARHGEF16, DOC2A, ASIC4, QDPR, OAF, CYP2U1, PPP6R1, THOC6, SLC17A7, ANP32A, SELENOV, ZFPM2, MARF1,
ZDHHC8, POU4F3, KCNK13, RTL8B, AZIN2, ID2, RBM20, GPER1, CD302, POU4F2, TMED7, TATDN3, PLXNA3, CDC42EP2, EZH2, DAAM2, SPTBN4, OSBPL1A, ACVRL1, AK4, TAFA4, FBXO32, HSPA4, CD34, SCGB3A1,
MRPL24, VSTM5, DGKQ, SLC35A3, TALDO1, SLC2A8, FBXO43, MIXL1, TTC21A, SCIN, ATP8B4, ATP5F1E, SGPP1, HNRNPA2B1, MYO15B, KIAA1328, PRB2, TPGS2, NOP53, RERG, DYNC1I1, AJAP1, PPP1R13L, GPATCH11, NIPBL,
TRIM6, AHCY, EID3, CC2D2B, GRM7, ABHD5, JAKMIP1, TAP2, ARSK, CRYBA2, ILDR1, ESX1, MFSD2B, HOXB1, RNF227, ANAPC5, MYC, GLIPR2, PRKAB1, BMP8B, C1QL2, WDR45B, FGF5, TMEM233, ESYT3,
KCNK6, RBM44, RYBP, CACNA1A, CHD2, FHIP2A, LEMD2, VASH2, SLF1, PREP, ERRFI1, CNTN5, SH3RF2, HIVEP1, TNFAIP8, PRDM1, FNDC10, TLCD1, FUT9, MSX1, MAP3K11, NSD2, PCSK1, AVP, ZEB2,
FOXB2, NDRG1, SPATA18, TEKTL1, PHLDA2, GATA4, ZBTB37, ABHD17B, PPP2R2A, ELK4, CASKIN2, RPS6KC1, GOLPH3, TRIM24, FAM131C, DEFB1, PGM2, LYPD6B, TACC3, RBMS1, ATP2A3, TOR4A, FAM171A1, ZFAND4, RBM28,
EIF5, REST, FUCA2, CT62, PPM1L, FAM241B, SENP6, PARD6A, TMEM74B, XKRX, OSTC, MYH6, FBXL13, EXO5, ADAM15, SPOCK2, LDLRAD4, CABCOCO1, CHST13, PARD6B, CST9, YIF1B, TMPRSS2, TUBGCP3, EP400,
AQP11, MGST3, GFER, HMGB2, AMDHD1, DGKG, TPPP3, FYTTD1, GXYLT1, RCOR2, CTPS2, RIOX2, MRTFB, CYB561, ZNF423, BCLAF1, PRELID2, C3orf80, TBXT, GABRG3, VGF, BMS1, IKBKB, NHERF1, LRRC15,
PLEKHB1, DAD1, ZYX, ZNF570, AKAIN1, ATP5F1D, PLAGL2, BLVRB, PLEKHA2, BLVRA, PKDREJ, PRKCE, YIF1A, AP5S1, PSME1, GARS1, LMF1, TTC23, EFHD2, CDH11, IFITM2, AP3B1, MAEA, SYT7, GSTK1,
EFHC1, IKZF4, THAP7, CKM, NPRL2, PCBP3, SERPINH1, TMEM237, ARV1, NEGR1, TMEM114, IQCB1, FAM120A, REDIC1, KCND2, RUNX1, PACSIN2, FADS6, ART5, IGLV3-1, TBC1D31, SYNDIG1, PTDSS1, DTX1, SERHL2,
CIAO2A, INTS14, NFIX, TGFBR3L, PFKP, MOB1B, CNIH2, SPSB1, FBP1, APC2, NEU2, MGAT4D, FKBP15, PCNX2, LKAAEAR1, PCDHB9, CCDC42, HUNK, PIK3AP1, GYG1, TRIM25, FRA10AC1, C19orf73, TEX26, CEND1,
SEMA6C, PDE11A, MAGEF1, GALR1, CITED1, TBC1D13, RNF19A, AP4B1, SEC31B, ADAMTS5, DNER, CD38, USP46, NTN3, CRYGN, CD8A, GAS6, TIAL1, GPRIN1, NKAIN1, PROSER3, DOCK7, ODAD2, ARAP3, PSTK,
SLC22A17, LLGL2, PRSS55, THSD7B, SERF2, CHRM3, GATA3, TRPC4AP, KCNA7, POLN, NCMAP, HES3, SLC7A4, RFX8, PTPN12, B3GNT9, C6orf118, MLF2, KCNK5, ASPA, H2BC12, CPNE2, HAUS4, KBTBD12, C11orf96,
FLT3, C1QTNF6, TTC29, EGLN1, NOL4L, AFAP1L1, FANCA, DRG1, TBX2, PIP4K2A, SLC7A10, SHISA3, FAM43B, GPAA1, PAH, XYLT2, FAM222A, CASP7, UBE2E3, KMT5B, LRP5, TAMALIN, POC1B, MX1, DOCK1,
CLN6, PRNT, LDHAL6A, RAVER1, PPP6R2, PRAG1, PACS1, ANKH, TTBK1, SLC35A2, UAP1L1, ACTA2, CHSY3, HAGHL, CSK, CDK14, PEDS1-UBE2V1, LRCOL1, PRDM15, PCDH15, SRD5A2, ALOXE3, CBX6, EPHA5, JMJD8,
GPR37L1, JOSD1, B4GALT7, UBASH3B, GAL, SV2C, CBR3, SYT15, HEY2, PLAAT5, RAB6D, LAMA5, SLC2A6, RGN, GALR2, METTL5, GDF1, AK8, KCNA1, ERLEC1, SLITRK2, ANKUB1, SATB2, MTSS1, PLEKHG1,
USP3, GSC, GIPC1, NSD1, BCAT2, HOXD9, AIFM3, FMO5, ZNF467, GJA4, MED24, RELT, TOPAZ1, TGFB2, GID8, HECW1, TMEM171, RNF4, CXCR4, TMEM64, C2CD4C, MAK, CR1, ANXA5, PEG10,
FAM3A, LMO2, CD151, CAMTA1, YBEY, ZNF618, CDH15, SHKBP1, ZNF768, FBXL17, IRF4, OSBPL3, FSIP2, NUDCD2, SCAMP1, CFAP251, LRP12, OGFRL1, ATP5MC2, STUM, CELSR2, VIM, SAMD11, MICAL2, CTNNA2,
COL6A2, AK2, NEXN, MNS1, DCTD, RCAN2, MEF2C, FRY, PFN4, REEP1, SLC26A8, TCF15, FOXP1, HLTF, TSR1, NKAPD1, HOOK3, ZBTB42, CATSPERQ, GRIN2C, CCDC122, NEUROG3, REV3L, ROR2, RPAP2,
CHST6, F12, ABTB2, POMGNT2, UBE2L6, MINDY1, SGSM3, NXPH4, SRSF12, PFKFB1, STK24, GTF2IRD1, PRDM13, PNPLA3, NBPF1, NEMP1, TBX3, CYP4X1, SPATA13, BBS5, ALAS1, ROCK1, HMCN2, ATP13A4, HDGFL3,
KRABD2, KIF18A, SOCS3, FRS3, PTPRT, PIP5KL1, MICALL2, PCDHGB6, STXBP1, LRCH1, CCDC148, C3orf52, CNNM1, CYREN, TTLL9, TMEM235, ACOT11, ATG10, USP6NL, SEZ6L2, JDP2, CAMK2N2, NRG3, ACAA1, KLF3,
TWIST2, CDR2, RBM48, PTPN21, DYRK4, SLC22A3, SPIRE2, DLG2, PDE6D, SLC35G2, SMAGP, MMP9, ASB3, ADAM11, CLN5, MNMIP1, LHFPL1, CYB5R3, ZNF567, CDK18, ALOX12, H2BC26, ALG6, NDUFS6, NME6,
BMPR2, SCRN2, CAV1, MEGF11, DENND3, SDE2, CCDC185, NR6A1, VWA5B2, LRFN2, EEF1AKMT4, ZNF77, ATXN2L, ZSWIM6, SMG7, SCN1B, CHODL, PODXL, CSPG4, KRTCAP3, TNFRSF10A, TUBB4B, LGI3, FTH1, GABRD,
APLP2, DAP, SPTBN1, CPEB1, NAT14, AP5Z1, RBMS3, KCNS1, NKX1-2, KLC2, C7orf57, TFEB, SRRM5, ECEL1, SNN, SKOR1, SLC2A2, OAS3, IRAK4, LRRC42, REEP3, H1-5, CEACAM21, PARP12, VAT1,
EPB41L4A, B4GALNT1, BRINP2, ZBTB8A, SIPA1, GSAP, NUDT9, JADE1, ETV3, PRSS23, HMGCLL1, NPY1R, PDIA2, KDM5B, GNAZ, NPB, ETS1, ITGAV, PITPNM2, GRP, LMNTD2, VSIR, SLC46A1, TMSB15A, LRRFIP1,
CLASRP, MAT2A, CFAP97D2, CMTM4, RASIP1, PHYKPL, DCAF4, SMAD5, HDAC7, PTGR1, RGS12, TM2D2, MMP24, AGO2, CXCL3, CCDC124, MAT2B, ETFDH, BKGD, ALDH3A2, PHYHIP, SFMBT2, ARHGAP28, LRRC20, RIC1,
GAK, TPBGL, EEIG1, IFIT5, ADAMTSL3, GJB6, HOXD1, ADGRB1, FIGN, TET1, MAP2K3, SNX24, ANKIB1, KCNA4, ROBO1, WLS, SLC27A2, SLC1A6, NKX2-6, FRMD1, MAN1C1, NTSR1, PTGFRN, NRARP, CD248,
ZNF598, GNB4, MYADM, BMPR1A, KCNH4, VDR, TOP3B, NUDC, TMEM200A, RB1, KDELR3, GPR132, HSF1, SDF4, FOXB1, SEC14L2, SETD1B, GABRB3, PLA2G7, ENTREP1, CACNA2D2, TSPAN17, HAUS2, KCNC1, ITGA3,
RTN4RL1, ATR, TRIM59, NAAA, CCDC60, GPLD1, ARID1B, TBPL1, UBE2J1, ACOT12, SETBP1, ELOVL1, SHISA6, SYT6, NTF4, SIRT7, ZFP90, TMEM179B, BNIP3, LYL1, ERC2, RNPEP, ZNF462, TUSC1, HLA-G,
ID3, ACE, SOX30, ABLIM2, ERBIN, GNAQ, MAB21L2, ERMP1, TPD52L2, NCAN, NEK5, SH3PXD2A, BRF1, GPC3, MESP2, SERPINB6, DNASE1L2, ACSS3, WNT7B, GPR26, IDE, GP1BB, NAV2, METRN, PSD4,
SLC6A3, TLR9, ROBO2, RAB6B, NDST1, HIGD2A, CBR1, GPRIN2, MVB12B, TYW5, RASGEF1B, CACNB2, TNFRSF8, TNNT3, ADRA1D, RREB1, SLC6A9, TSPAN3, GADD45B, TP53, ASCL2, NXPH2, SIGIRR, CIP2A, KSR1,
EXD2, RNF32, IFI44L, BOC, PURA, CAB39, UBE2L5, LSMEM2, DBF4, VWA3B, SLC33A1, LPCAT4, SPOPL, ATP11A, LARP7, SRRT, PIGY, GALNT11, CNOT7, SORBS3, KCNJ2, KIAA0319L, TFR2, TMEM9B, NPY2R,
ZDHHC7, CATSPERZ, CLPSL2, RGS7BP, KCNA5, DNMT1, TTC4, MNAT1, INSL6, REN, SLC3A2, ARSG, KATNAL1, MPST, C11orf68, FRMD5, ENTR1, B3GNT2, LRP4, CLIP4, CAV3, SSBP2, RASL11A, CMPK2, TMEM165,
ARHGEF37, WIPF3, ZNF385D, ZNF839, PNRC1, NPAS4, LGI2, CFAP53, TNS1, RELCH, NRROS, SOX8, CFAP43, SEZ6L, AADAT, DAB1, ACADSB, KIF1B, SLCO4C1, FNDC4, FRRS1L, ADAMTS2, ZNF878, PAX9, SLFN12,
CMBL, ISL1, UNC5B, FBLL1, NRP1, FAM184B, MAN1A2, EGLN3, SLC10A7, NRIP3, KRT8, CFAP74, PCSK5, MED26, SLC12A9, IL12B, RGS2, ANK1, LPGAT1, MYO5A, ARL3, PTTG1IP, CYS1, PEX13, NKAPL,
TNNI1, POGLUT2, ZC3HAV1L, ENTPD6, FBXO45, PELP1, TVP23A, IL13, ZNF710, HACD2, C14orf39, PNMA3, DTYMK, CYP4F22, NCBP2L, ZNF783, AGTR1, SLC16A9, THBS2, TRPC4, DDX60, EDAR, CRTC3, P4HB, KIFBP,
PHLDB1, OGFOD3, SAMD13, RIIAD1, ST3GAL2, TMCC3, SLX9, LRRC24, ABCA1, ATRNL1, NFKBIZ, SLC30A1, ELOVL3, IRX1, CIAPIN1, FN3KRP, SSB, RPS6KA3, LAMA1, MRPL12, CHIT1, TMEM158, PRUNE2, PDZRN4, FARP1,
FAM237B, TRIM8, FAM110C, FASTKD3, CLSPN, SMIM39, SLC16A12, POU3F3, STARD6, DSG2, PNPLA6, FOXD1, TRIM72, MTA2, RMI1, NPPB, ATP2C2, CSMD3, PTGER3, MEX3B, NRG4, GLB1, ZNF385C, PGGHG, CH25H,
CCND1, OTOP3, GMNN, ANKRD24, COL20A1, AOX1, PCNA, SAXO5, COL23A1, ANXA11, NFASC, STX16, TCF21, PRRT2, SPATA1, MBNL3, SLC7A14, MPZL2, PGBD5, TNFSF13, LMO3, SRPK1, COL5A1, TRIP13, MFSD6L,
FECH, SSBP4, IL17D, GIPR, ZNF574, MARK1, KCNK4, IQCC, ALOX15, CDH24, LMTK1, TLR5, C10orf53, TCF7L1, CTSD, HOXD3, MTOR, ZNF843, ZMIZ1, FAM81A, PCED1A, NFIB, XYLB, PRR12, POFUT2,
KRABD3, BCL3, NRXN2, FOXJ2, VSX1, PLAC9, GNB1L, GPR160, PALM, ALCAM, APBA1, LETM2, IL11, IFT56, EPHA8, GBX2, IFNLR1, EPB41L1, NPTXR, MEGF10, ACD, PEAR1, NOG, ATF3, GARNL3,
PGF, WDR6, SLC6A2, TCF3, VAX1, LSM3, NHS, DMKN, KCNMB4, KLK10, ANKRD46, CHCT1, SLC35F6, ASPHD1, EEFSEC, SPAG1, PRMT8, H2BC4, AMPH, KLK4, GPR137, PLSCR1, NGF, EPB41L5, WNK1,
ENO1, KCNT1, FTL, CPM, SLC20A2, CDH18, DCAF12L2, KCNN2, FBN2, TMEM45B, ARHGAP5, DOK6, UCP1, INKA1, TEAD3, ZNF721, CTIF, GNMT, TBC1D10C, PRRG4, LPAR3, ENDOD1, DLGAP4, KIF1C, PLTP,
PALD1, GYPC, RPS6KA1, SH3D19, GASK1A, NKAIN3, OPRD1, LRPAP1, CLIC6, FAM218A, CCNI, LRRC9, DVL2, DPCD, SHROOM2, PRKAA2, FHL3, YOD1, OSBPL5, ART3, CADPS, DMXL2, TMEM132A, SQLE, RRM2,
LIMS1, NKX2-8, ARPC2, SYNJ2, MSRB1, OSMR, DPM2, POLM, SPR, CTSH, TMEM121B, TSHR, KCND1, MAL2, AMER3, PPP1R3E, DENND2C, DPY19L1, GRIK3, PERP, HTR2C, MREG, CDYL2, HTRA1, MAP3K5,
CCND3, B3GNT4, HAND2, SPATA2L, SLC44A3, LHX9, SNAP91, SNRNP25, NECTIN1, GRIN2B, DNAJB14, HLF, XRN2, MYO6, SPIB, PDGFC, GSTCD, HAPLN2, RRAGA, SLC40A1, ALDH1L2, NDRG4, C1QL4, TGIF2, CARD11,
NT5C2, HTR1E, SLC24A2, DONSON, VRK2, SKIC3, GRIK1, NEO1, WWC3, POLR1C, PLK5, E2F8, PARM1, PPIC, FAM169A, PSTPIP2, BCR, DNAAF9, ITGA8, GCAT, SLC20A1, BCL7B, RAI14, OLIG2, VWC2L,
ISM1, ANKS1B, HID1, TEX38, LY6H, EFCC1, TSC22D2, ATP1A1, COPS7B, KIF13A, MPC2, DHCR24, CFAP418, BRSK2, CLVS2, SNCAIP, NMRK1, SEMA5A, H1-10, KHNYN, LOX, GLI4, ADAMTS7, PDP1, ZNF197,
THOC1, CASTOR1, LIX1L, NPHS2, P2RY1, HIVEP3, CEP43, NOL4, CORIN, COL6A1, EVL, ZNF622, TNRC18, MET, UQCR11, SIX2, ZCCHC24, UTF1, TSSK3, BAIAP3, TTC27, DSP, ENAH, OXCT2, TMTC2,
NEK8, ARHGEF1, TM6SF2, TESC, MTMR7, VSTM2L, DNAJC6, NCR3LG1, NELFB, DUSP15, TLX1, TMEM184A, CHMP6, OSTF1, ST8SIA4, ARHGAP27, NEURL1B, CWH43, DACT2, ARHGAP20, HTR1A, LAMB1, ZNF497, SRSF5, OTP,
RIPOR2, GLI1, IFIH1, GJB3, REM1, FTCDNL1, ARHGEF3, C1QC, NES, RPL8, FEZF2, CTTN, MORC4, USP34, TAF1D, SFRP2, ADRB3, NRG2, HMGA1, MARCKS, CALY, HPSE, BEND7, GADD45GIP1, CFAP77,
C7orf25, PLIN5, SESTD1, SDK1, PYGB, SPAAR, ZC3H7A, PCDH20, TSPAN33, SLC29A2, TFCP2L1, GEN1, FOXC2, PKP2, NUP50, NKAIN4, EFS, UBXN10, CHRNA4, EEF2K, EPB41L4B, SAAL1, SERP1, CCDC154, CALM3,
FNDC1, KCNV1, MXRA8, MITF, KRT86, KNDC1, KDM2A, LRRC28, ADAMTS17, PTF1A, NCAPG, LCP1, NSMAF, FAM171A2, MAMLD1, CDK5, TRIB3, C1QTNF12, BAG5, TMEM145, FOXO3, CPT1C, TENT4B, MANSC1, PAPSS2,
POGLUT3, LYSMD2, FYRD1, TMEM105, CAP1, SOS2, MEGF8, RBFOX3, THEM6, NME9, BIRC2, ADM2, SANBR, ARL1, TRIM9, ZNF800, FADS3, DNAJC1, SNTG1, KCNJ10, MOB3A, BCL11B, GAL3ST4, SLC45A4, SETD2,
DLGAP1, TMEM250, HPS1, NYAP1, NFATC2, FGF10, DDX6, CENPU, ELAPOR1, KAT2B, DYNLT5, HUWE1, ARVCF, KIF15, SPOCK3, LRRC36, TRIM13, ACKR3, ZBTB21, SLITRK1, RHOJ, RPS20, RBP4, LUZP2, MARK4,
GJB2, CACNA2D4, ZNF816, CEMP1, STON1, DOK5, LHFPL4, FIGLA, TLCD3A, RASGRP1, GPSM1, TARBP1, CCNI2, INSIG1, SLC38A4, FAM229B, MND1, CILK1, NELL1, RNF217, DSCAML1, GTF2I, SH3BP5, CDC37, B4GALNT2,
RAPGEF4, HOXC9, SLC35F5, TEX56P, TBC1D12, MIOS, LRRC73, SLIT2, FAM228A, SLC52A1, LYN, MLXIP, METAP1, TSPAN5, TRPM4, LRRC7, RBM17, KLHDC1, XRCC3, MAOB, FHIP2B, RAMP1, H2BC21, MAML3, KICS2,
XXYLT1, NTAQ1, GCHFR, MICU3, TRIM7, ULBP2, TDRD12, BCAS4, ELOVL6, ATP11B, MAST4, PRPS2, TAF4, HAS2, ANK2, HES7, KAT14, CYC1, ARMC3, KISS1, SHFL, COL4A3, ST8SIA2, PTH1R, NOX4,
SPRING, PABPC1L2A, BDNF, RSBN1L, FOXE3, SLC17A6, TYMS, DZIP1L, TGFBR3, CHRNA7, COMMD3, NMUR1, CDCA4, MTSS2, NR2E1, HNRNPUL1, TSPAN11, HOXA6, SERBP1, SPG11, PCBD2, SSPOP, SLC22A4, PSRC1, PRIMPOL,
NXF3, DDX54, AP3D1, KAZALD1, BOP1, SLC25A28, RACGAP1, KCNJ3, YBX2, SBF2, NEURL3, EOMES, HMGA2, PHF19, ZNF804A, HOXD11, IGLL1, PRDM6, VEGFB, CTBS, PDZK1IP1, TK2, SH3RF3, IGF2, CORO2A,
ANO1, DST, UNKL, OTULINL, LRRTM1, RAG1, KIF18B, TXNDC5, CCDC50, EML3, MAN2A2, GMNC, SIAH2, ENTPD2, AVEN, IGDCC3, N4BP2, DIRAS2, ETV5, LIFR, ZBED10P, ABHD6, ZHX1-C8orf76, FAAH, RNF186,
PIGX, GIT1, WSCD2, CRYBG3, GTF3C3, GSR, PSIP1, RFTN1, BICDL1, TANC1, TTC8, PAX7, ZNF571, IL6ST, ZMYND12, HERC3, KCNF1, EPSTI1, ARHGEF11, TLCD4-RWDD3, IRAK3, BNC2, STX8, LMX1B, SLC30A4,
ANAPC13, TMEM268, PXMP2, LXN, RRAD, UBL4A, ATXN7L2, EGR3, FBXL14, TMEM26, GAB4, BEGAIN, ITPKB, DUSP28, DMRTA2, PRRX2, MUC3A, AK7, FRMD4B, DTX3, CHCHD6, ILDR2, IKZF3, SH3BGR, IGLV11-55,
IRX3, RHBDF1, SRCIN1, FNBP1, PSMD6, RASD1, ATP2B3, LRMDA, ANO8, SPA17, CAMK1, OPCML, MAD2L2, KMT2B, RGS9BP, CLDN11, ACP7, LBH, ENTPD3, SLC7A6, MRI1, SYT10, MSLNL, G3BP1, PLLP,
CA10, SOCS6, PARK7, PLCXD3, ESYT1, SNAI2, SPACDR, OXTR, MYH11, PCDHAC2, WT1, TYW3, DLX4, NTRK1, TYMP, COL12A1, STAT5B, GPHRB, LIMD1, CRACD, AACS, COPZ2, GFPT2, OAT, IL1RAPL2,
LUZP1, NGB, GPR139, ING5, F13A1, DLG1, C16orf95, CASP6, POLD3, SPMAP2L, ZFAND5, ING2, ELFN2, FRMD3, KCTD3, DHDDS, TRPM2, C2CD2, CARD10, GLT1D1, PCDH19, THAP4, TOMM20L, LRRN1, PCDHGC4,
KCNH1, SLC25A51, OSR1, GAD1, SEC24B, SLC16A14, ERFL, ARHGAP32, PPM1H, SAMD12, CFAP20, GAA, CCDC140, PTGFR, FIMP1, SGSH, DAGLB, PYY, DCLK3, NOVA1, WAC, CDC16, TMEM240, HPCAL4, FPGS,
PDZD7, ISG20L2, GLMN, OSCP1, WDR72, ANKRD34B, SPATA32, SEMA4F, CDK5R2, TRH, DPH5, LMNA, ITPR1, ISOC1, IDH3B, LAMA2, WASL, NUDT19, NCOR2, OR51D1, HHAT, CNBP, ATF2, IL17REL, MMP28,
C18orf54, PGBD4, STAT1, TMEM132D, ITPRIPL1, EPB41L3, NPTX2, ATAD2, NEURL2, DDX59, HECW2, DACH1, BOLL, NETO1, ZNF385B, NCS1, ITGA11, MBOAT1, MBD6, ANKRD60, LEPROTL1, SLC35D3, VPS13C, KIF3A, IL15,
PRR23A, ZRSR2, FGF13, MROH1, C1RL, COL8A1, RSPH6A, ARID3A, SPAG6, HHIPL1, VWA5B1, NOCT, UCK1, STXBP2, SMIM10, UFSP1, TBX6, FKBP14, PALM2AKAP2, RAB11FIP2, PRKAG2, MYO5B, GLYATL2, MAPKAPK2, OBSL1,
LHX3, TBC1D9B, CALM2, UBE2F-SCLY, PARVB, FGD3, CEP295NL, TFAP2C, TCTN3, PRRX1, WSCD1, XKR4, ABCC3, ANKDD1B, SLC25A13, TNIP2, METTL23, MFNG, LACC1, CHRNA3, PARP1, FLRT2, SNAPC5, TUBA4B, MMP25,
HBEGF, MUC17, ALDH1L1, TINCR, REPS2, DOCK10, PCYT1A, ACVR1C, PWWP2B, NR4A3, MARCHF11, SMAD2, PIEZO1, PCGF5, ACTR1A, KRTAP10-5, AKAP5, CENPBD1P, NPHP4, EBF4, TNNI2, NPAS3, NKAIN2, MATN2, SYT13,
DUOXA2, IGLV3-12, VAMP2, BCL2L11, NUCLEOLIN, SKI, GCKR, FBXL16, TRIP6, CHRM1, IDH2, ZFYVE28, ACVR1, SLC41A2, SLC43A1, CD8B2, DNAJC3, POU6F1, KCNG1, ADCY1, MCRIP1, CLXN, RELL2, CARTPT, BAHCC1,
PTK2, TMEM151B, AGPS, SCCPDH, FGF4, FGFRL1, HRH1, DACH2, HCST, RNF170, IL10RB, DCTN1, GPR180, MFSD2A, ARRB1, AMACR, NLGN2, TSSK6, GAL3ST2, MOCOS, ARNT2, BHLHA15, MICAL1, SPATS1, TSPAN8,
TSPAN31, ATXN10, PLEKHA6, SYNC, DEF8, TLE1, GRM3, TEX30, MKKS, TMEM131, CLTB, TPRN, NPTX1, CNMD, DLC1, CCDC110, SPMIP5, SHANK3, GP5, C8orf34, NKX6-1, PDS5B, SMKR1, RALYL, TRAK2,
MFHAS1, TPM1, ADRA2B, ENOSF1, GPM6A, RNF145, POU2F1, MEIS1, C6orf141, CFAP73, RGCC, BARHL1, LIPT1, PPEF1, TRAF6, OLA1, DUS1L, TMEM117, ALDH2, OXCT1, ZNF277, EMILIN3, SPRY2, ANAPC2, CEP83,
CADM1, C18orf21, ZBTB16, CYP26A1, IGSF9B, ATP6V1B1, EMX2, GLUL, RAB3IP, WNT11, NT5M, HOXB2, PXK, GSC2, SLC17A5, OLFML2B, COL19A1, MRTFA, MEAF6, BACH2, MORF4L1, RBP1, PKMYT1, ADAMTS12, DNAJC22,
CHN2, LHFPL5, N4BP2L1, RARB, HHIP, FRMPD4, ERG, GAS2, MDK, PSAT1, PRLHR, SLC1A5, GMDS, DRG2, IAH1, DLX2, DNAI1, BMP7, ZNRF3, ZC3HAV1, MCTP2, DPH1, DUSP14, MYL6, RBM26,
TMOD1, DHH, BSPRY, ARF5, GPR50, FOXL2, DNAH8, RALB, HTRA4, PLAUR, CHDH, SLC45A1, PHF13, TGS1, KDELR1, CNN3, TFB2M, LAMP5, CAT, WDR12, GLRX3, CSRP2, PDE2A, NSD3, ATXN1,
EME2, MGRN1, TTLL4, EML2, DCAF12L1, EBF2, CD320, JAK3, TMEM47, BSG, PITX2, ABCG8, GPC4, TRIM6-TRIM34, CDH23, DENND2D, COQ9, HAPLN3, ATP12A, LNPEP, GABARAP, MRC2, TMEM74, P2RY2, NIM1K,
ALKAL1, STK39, BMP8A, HSPBAP1, ZNF365, H2AC11, NPPC, TEN1, TACC2, ATP7B, SH2D4A, UBE2D3, SRGAP1, FKBP7, RUFY1, TP53I13, MCUB, PROSER2, SCN4B, SLC71A1, POLK, CCDC25, SLC22A31, ANKRD53, KMT2A,
USH1G, GLDC, OXSR1, RAP2B, SYBU, P3H3, MYCN, PAQR3, SIX1, COL16A1, PFKFB4, HCRTR1, CTDSP1, ECHDC2, USP4, SCN7A, SHMT2, TRAK1, RSAD1, PAQR9, VEPH1, CDX2, CIC, CCDC142, FBXW7,
RRAS2, ITGAE, TMEM271, SNX30, HMG20A, GPR176, PHIP, SNCB, MDH1, IQSEC1, KCNA6, HOXB9, GNAO1, LGALS3, SMC6, INPP5E, HCAR1, FNDC3B, RNF187, GAN, DMRT2, URM1, ISCA2, CAMK2B, GRB10,
SLC9A8, ZNF232, CACNA2D1, PITPNM3, SWAP70, RTN4R, CRACDL, B4GALT2, CLCN4, NIN, LMX1A, C15orf61, C1QTNF9B, CACNA1E, PANX1, ERCC6L, C2CD4A, FERMT3, EML5, SLC7A2, IGFBP7, BAD, GRK6, KIAA0040, SPINT2,
ARPIN-AP3S2, KMT2C, LENEP, CA13, LEMD3, GDF7, ITM2A, SOX2, JMJD6, BCL11A, ABCD3, PEX10, PTP4A2, SGCE, MICALL1, SFT2D2, ADAMTSL4, SFSWAP, BTG1, NBEAL1, TUBB2B, CDC42BPA, CCNK, ZFYVE21, ZC3H12A,
CADM4, PDSS2, TMEM106B, SMAD6, INSYN2A, MYBL2, DCHS2, KHDRBS3, CLDN2, USF2, SCD, KLF15, PSEN2, PHETA2, CLMB, FAM120A2P, GALE, COLEC12, BDKRB2, WWTR1, MRPL44, SOX12, HS3ST1, SH2D7, SENP1,
ARF3, ABCG1, RGS19, ADA, CPT1B, RAB26, CPEB2, TEX52, WDR59, RPRD2, CERS2, CLDN9, SH3BP4, BHLHE41, SIX3, CIB2, ZNF8, FBXL7, ABCA2, DDO, AMZ2, TPPP2, ZNF638, MAPK1, SYN3,
PACSIN3, AHSA2P, PCDHGC3, ADCYAP1, CCDC85C, NAT10, HESX1, DLEC1, ZAR1L, CDPF1, CGNL1, AGAP1, KIN, PCBP1, NWD2, SACM1L, TACO1, CCNL2, GRIA3, DNAJB2, A4GALT, MAP3K10, RNF208, PRDM4, TMT1B,
CYP26B1, RPRM, ACP1, QPCT, TLCD4, B3GNT5, SNX14, PRSS33, TMEM39A, KANK4, RPL22, CLCN2, PTPRB, EHD3, CD109, ITGB1, PALS2, RRM2B, RIPPLY3, HS3ST3A1, SERPINA7, CIRBP, SNAPC4, PARD3B, SLC25A29,
MDH2, UPP1, RGS6, ERO1A, ZBTB46, USP35, WNT1, AQP3, ALG11, PEMT, NAE1, HOXC5, HMSD, MEX3A, FBXO11, CNGA3, UBE2QL1, PRTFDC1, MAN2A1, ANGPTL2, FZD5, KLF5, CEP131, GDF10, MTNR1B,
KLHL20, C6orf120, PLCH1, SIX6, RNF225, ADGRG2, NIPSNAP3B, ZBTB41, SHISA9, LPAR1, EDARADD, SCUBE3, BAALC, MOGAT3, RIC3, CUX1, LEF1, ATG2B, PLEKHH1, NTSR2, MLLT3, TBL2, PROC, CRYM, GABPB1,
SOCS2, SH3BGRL2, MTRR, USP1, NBL1, POLDIP2, MYOD1, GCN1, PNKD, HIF1A, SLC25A15, PAXIP1, MYO1D, SEPTIN10, EDN1, ZNF282, RORA, B4GALT1, PPARA, GLYR1, PPP2R5E, LHFPL3, CLSTN2, PGCKA1, MAPK3,
STAG1, CBX3, LZIC, PLXNB2, ZNF641, MCCC1, IL17RC, NAB2, MICB, DNAI3, CHRDL1, CRYL1, XPNPEP1, ASAH2B, CARMIL2, IMP3, STOX2, TUBB8, TIGD1, NME3, RASSF5, HOXC11, CERKL, PLCXD2, SKIDA1,
TMA16, SERPINB9, RTCA, AVPR1A, BCAP29, JUND, UVSSA, MAGI1, CMTM8, GRM6, TBC1D30, YBX3, SQSTM1, MARS2, DRC11, SEMA5B, ATP6V0E2, CD47, MAPRE2, ADCK2, PNPLA7, PPHLN1, TIMP2, AK1, TTC31,
NR2F6, RNF182, BSX, FBRS, ITM2B, EML6, P4HA1, NSG1, RIPOR1, RFX2, CCDC3, DRD2, CNR1, NALF1, REXO4, ZDHHC2, TTC39A, C1orf94, TMEM200B, SDCBP, LETM1, CGREF1, TEX9, ATL2, TSLP,
ATP6V0D1, NFATC1, ZNF514, ATP10D, DSC3, ADCY3, ECE2, NMNAT2, AP3M2, ARRDC4, RAP1B, ARID1A, LIN9, ADAM17, ZFP69, NDUFC2-KCTD14, HEY1, S1PR2, PDE4B, TTC38, SRP54, OLIG1, CPLANE1, COL27A1, BARX1,
PDLIM4, SNTA1, CNBD2, BLMH, RHOB, EPHA3, CORO6, HELZ2, P4HA3, ARL4C, HOXA2, SCLY, PTPRJ, SLC38A2, F5, TEP1, POU6F2, CAV2, PRICKLE4, STK32A, CLMN, TBX21, HMMR, AIFM1, ZNF248,
SPNS2, CHSY1, CALCR, ESRRA, DMRT3, RAB29, MPC1, SMARCD3, CRHR2, MED13L, IER5, PPP2R2C, MMP17, PET117, ZNF70, ABCB10, F3, MARCHF1, ZNF250, TLN2, ZC3H7B, SLC49A4, COL26A1, CPQ, TMEM168,
DOT1L, WNT10A, PTRH2, FSAF1, MDFI, ANKRD18A, PDE8B, PRLR, TMEM132B, MMP2, RCC1, SP5, NRN1, CLDN6, PIK3R1, NSMCE4A, C14orf132, JKAMP, SMIM41, KLHL31, PVALEF, CYP27B1, ACOT13, ATP2B1, EVX1,
KDM4B, APPL1, DTX4, SOAT1, TICAM1, SMAD1, SOX9, XPA, CCDC170, TMEM38B, H2AC20, TEX15, GRHL2, RSPO2, GAREM2, HS3ST3B1, TMEM91, ACADL, PRR18, CDCA8, PDX1, CUEDC1, DRC5, TRPC5, GLS,
ARL8A, PIGQ, TACC1, PRICKLE1, SLC7A1, CCNA1, NOSIP, STIM2, CRAMP1, DUOX2, SLC35G6, DLL1, DAW1, PCDH17, CCND2, SHE, MICAL3, ACTR3C, IFT25, RGS10, KLK13, UBE2E1, PAQR5, WRN, HOXA7,
EBF3, PARVA, ITGA2, SIPA1L1, RTL8C, SELENOH, PAX6, NALF2, DNM1, UGT8, WDR93, AQP5, TRIM71, VAMP8, TIMCC, BCAT1, TAGLN, NKX2-2, PFKM, EGR1, SEC14L1, ADAMTS8, MASP2, PDLIM1, PODN,
ANKDD1A, GALNT17, HEYL, SMIM10L1, ZCCHC2, RBM12B, NXN, PRMT9, PLAG1, HOXA9, RRP1B, PAN3, ZNF18, BHLHE22, STAMBPL1, PPP2R2B, IGLV1-51, ZIC3, SSTR1, SPEF2, PLSCR3, APLF, MIER2, CNTFR, DDX60L,
CTSZ, NPAS1, HES6, ATAD2B, TP53INP2, ARFGEF3, GALNS, PPM1E, C10orf143, TBC1D24, EXOSC9, LPO, ETNK1, NUB1, CARMIL1, MEOX2, NEDD4L, SLC34A3, SH2D6, NCKAP5, HEMK2, ZNF775, NHLRC2, FBXO31, RCE1,
NPAS2, RGS5, LTK, LONRF2, SHC4, FGF11, ZKSCAN2, FAM220A, DOCK8, LDAF1, TNFRSF18, DPAGT1, MISP3, ACVR1B, ADD2, PANX2, TH, MMP15, PTCHD1, PPIE, CD1D, AHCTF1, HPS6, COL4A4, RC3H1,
PIK3IP1, CACNA1D, TTLL6, TRPV2, FHL1, WDR25, CALM1, RAPGEF5, ARK2N, EXT2, KCNK2, CCDC71L, TSPEAR, TOB2, TEAD4, FBXO41, SRSF2, HIC1, ASH2L, DISP3, YY1, CCDC7, MPP7, DOP1B, CSMD1

Transcription factor: JARID2 (jumonji and AT-rich interaction domain containing 2)
